# DNDI1417086

Organism: Homo sapiens
Source: DGIdb

Targets (11):
- MAPK1 (mitogen-activated protein kinase 1): DTC
- GMNN (geminin DNA replication inhibitor): DTC
- XBP1 (X-box binding protein 1): DTC
- SMAD3 (SMAD family member 3): DTC
- IDH1 (isocitrate dehydrogenase (NADP(+)) 1): DTC
- MAPT (microtubule associated protein tau): DTC
- PLK1 (polo like kinase 1): DTC
- HSP90AA1 (heat shock protein 90 alpha family class A member 1): DTC
- POLI (DNA polymerase iota): DTC
- VDR (vitamin D receptor): DTC
- POLH (DNA polymerase eta): DTC
